Relations of Saccharomyces cerevisiae MRPL49 in curated interaction databases, through Pathway Commons

MRPL49 interacts with ACO1 (IntAct) [PMID 22034500]; ADH2 (IntAct) [PMID 22034500]; ADH3 (IntAct) [PMID 22034500]; BAT1 (IntAct) [PMID 22034500]; BAT2 (IntAct) [PMID 22034500]; CCR4 (BioGRID) [PMID 29158339]; ENO1 (IntAct) [PMID 22034500]; HEM1 (IntAct) [PMID 22034500]; IDH1 (IntAct) [PMID 22034500]; IDH2 (IntAct) [PMID 22034500]; LEU1 (IntAct) [PMID 22034500]; MDH1 (IntAct) [PMID 22034500]; MRM1 (IntAct) [PMID 22034500]; MRP1 (IntAct) [PMID 22034500]; MRPL10 (IntAct) [PMID 24675956]; MRPL13 (IntAct) [PMID 24675956]; MRPL15 (IntAct) [PMID 22034500, 24675956]; MRPL16 (IntAct) [PMID 24675956]; MRPL17 (IntAct) [PMID 22034500, 24675956]; MRPL20 (IntAct) [PMID 24675956]; MRPL22 (IntAct) [PMID 24675956]; MRPL23 (IntAct) [PMID 22034500, 24675956]; MRPL24 (IntAct) [PMID 24675956]; MRPL27 (IntAct) [PMID 24675956]; MRPL28 (IntAct) [PMID 22034500, 24675956].
MRPL49 interacts with MRPL3 (IntAct) [PMID 22034500, 24675956]; MRPL32 (IntAct) [PMID 24675956]; MRPL33 (IntAct) [PMID 24675956]; MRPL35 (IntAct) [PMID 22034500, 24675956]; MRPL36 (IntAct) [PMID 24675956]; MRPL38 (IntAct) [PMID 24675956]; MRPL39 (IntAct) [PMID 24675956]; MRPL4 (IntAct) [PMID 24675956]; MRPL40 (IntAct) [PMID 24675956]; MRPL50 (IntAct) [PMID 24675956]; MRPL51 (IntAct) [PMID 22034500, 24675956]; MRPL9 (IntAct) [PMID 24675956]; MRPS35 (IntAct) [PMID 22034500]; MRPS9 (IntAct) [PMID 22034500]; NAB2 (BioGRID) [PMID 19840948]; ORC1 (BioGRID) [PMID 20595233]; PGK1 (IntAct) [PMID 22034500]; RPL13A (IntAct) [PMID 22034500]; RPL32 (IntAct) [PMID 22034500]; RPS5 (IntAct) [PMID 22034500]; SDH1 (IntAct) [PMID 22034500]; SSA2 (IntAct) [PMID 22034500]; TIF1 (IntAct) [PMID 22034500]; TPI1 (IntAct) [PMID 22034500].
MRPL49 is in a complex with MRPL1 (IntAct) [PMID 14681455, 25609543, 28154081]; MRPL10 (IntAct) [PMID 14681455, 25609543, 28154081]; MRPL11 (IntAct) [PMID 14681455, 25609543, 28154081]; MRPL13 (IntAct) [PMID 14681455, 25609543, 28154081]; MRPL15 (IntAct) [PMID 14681455, 25609543, 28154081]; MRPL16 (IntAct) [PMID 14681455, 25609543, 28154081]; MRPL17 (IntAct) [PMID 14681455, 25609543, 28154081]; MRPL19 (IntAct) [PMID 14681455, 25609543, 28154081]; MRPL20 (IntAct) [PMID 14681455, 25609543, 28154081]; MRPL22 (IntAct) [PMID 14681455, 25609543, 28154081]; MRPL23 (IntAct) [PMID 14681455, 25609543, 28154081]; MRPL24 (IntAct) [PMID 14681455, 25609543, 28154081]; MRPL27 (IntAct) [PMID 14681455, 25609543, 28154081]; MRPL28 (IntAct) [PMID 14681455, 25609543, 28154081]; MRPL3 (IntAct) [PMID 14681455, 25609543, 28154081]; MRPL32 (IntAct) [PMID 14681455, 25609543, 28154081]; MRPL33 (IntAct) [PMID 14681455, 25609543, 28154081]; MRPL35 (IntAct) [PMID 14681455, 25609543, 28154081]; MRPL36 (IntAct) [PMID 14681455, 25609543, 28154081]; MRPL37 (IntAct) [PMID 14681455, 25609543, 28154081]; MRPL38 (IntAct) [PMID 14681455, 25609543, 28154081]; MRPL39 (IntAct) [PMID 14681455, 25609543, 28154081]; MRPL4 (IntAct) [PMID 14681455, 25609543, 28154081]; MRPL40 (IntAct) [PMID 14681455, 25609543, 28154081]; MRPL44 (IntAct) [PMID 14681455, 25609543, 28154081].
MRPL49 is in a complex with MRPL50 (IntAct) [PMID 14681455, 25609543, 28154081]; MRPL51 (IntAct) [PMID 14681455, 25609543, 28154081]; MRPL9 (IntAct) [PMID 14681455, 25609543, 28154081].